GO term: nucleoside transmembrane transporter activity
Species: Canis lupus familiaris
Database: Gene Ontology annotations
Description: Enables the transfer of a nucleoside, a nucleobase linked to either beta-D-ribofuranose (ribonucleoside) or 2-deoxy-beta-D-ribofuranose, (a deoxyribonucleotide) from one side of a membrane to the other.
Identifier: GO:0005337
Parent terms: is a nucleobase-containing compound transmembrane transporter activity; is a carbohydrate derivative transmembrane transporter activity
Child terms with annotated genes: nucleoside:sodium symporter activity (4); purine nucleoside transmembrane transporter activity (3); pyrimidine nucleoside transmembrane transporter activity (6)
Aspect: molecular function
Evidence codes: IBA biological aspect of ancestor; IEA electronic annotation

Genes annotated directly (3):
- SLC29A1 (solute carrier family 29 member 1): enables, IEA; IBA
- SLC29A2 (solute carrier family 29 member 2): enables, IEA; IBA
- SLC29A3 (solute carrier family 29 member 3): enables, IEA; IBA

Genes annotated directly: enables, IEA (4):
A0A8I3MH62, A0A8I3MH80, SLC28A3, SLC29A4

Further genes annotated to more specific terms (3):
- SLC22A1 (solute carrier family 22 member 1)
- SLC22A2 (solute carrier family 22 member 2)
- SLC25A26 (solute carrier family 25 member 26)
